# peptidyl-prolyl cis-trans isomerase activity

Organism: Xenopus tropicalis
Source: Gene Ontology annotations
Aspect: molecular function
Evidence codes: IBA biological aspect of ancestor; IEA electronic annotation

Catalysis of the reaction: peptidyl-proline (omega=180) = peptidyl-proline (omega=0).

Genes annotated directly: enables, IEA; IBA (22):
- ppia (peptidylprolyl isomerase A (cyclophilin A))
- LOC100488106 (peptidyl-prolyl cis-trans isomerase)
- ppib (peptidylprolyl isomerase B)
- ppwd1 (peptidylprolyl isomerase domain and WD repeat containing 1)
- ppil3 (peptidylprolyl isomerase like 3)
- fkbp11 (FKBP prolyl isomerase 11)
- LOC100496569 (peptidyl-prolyl cis-trans isomerase)
- pin1 (peptidylprolyl cis/trans isomerase, NIMA-interacting 1)
- fkbp9 (FKBP prolyl isomerase 9)
- ptpa (protein phosphatase 2 phosphatase activator)
- ppid (peptidylprolyl isomerase D (cyclophilin D))
- fkbp1a (FKBP prolyl isomerase 1A)
- ppif (peptidylprolyl isomerase F)
- ppic (peptidylprolyl isomerase C (cyclophilin C))
- fkbp1b (FKBP prolyl isomerase 1B)
- nktr (natural killer cell triggering receptor)
- ppig (peptidylprolyl isomerase G (cyclophilin G))
- ppie (peptidylprolyl isomerase E (cyclophilin E))
- fkbp10 (FKBP prolyl isomerase 10)
- fkbp2 (FKBP prolyl isomerase 2)
- ppil1 (peptidylprolyl isomerase like 1)
- ppih (peptidylprolyl isomerase H)

Genes annotated directly: enables, IEA (15):
- aip (aryl hydrocarbon receptor interacting protein)
- aipl1 (aryl hydrocarbon receptor interacting protein like 1)
- cwc27 (CWC27 spliceosome-associated protein)
- fkbp14 (FKBP prolyl isomerase 14)
- fkbp15 (FKBP prolyl isomerase family member 15)
- fkbp3 (FKBP prolyl isomerase 3)
- fkbp4 (FKBP prolyl isomerase 4)
- fkbp6 (FKBP prolyl isomerase family member 6)
- fkbp7 (FKBP prolyl isomerase 7)
- fkbp8 (FKBP prolyl isomerase 8)
- LOC100492768 (peptidyl-prolyl cis-trans isomerase FKBP8)
- pin4 (peptidylprolyl cis/trans isomerase, NIMA-interacting 4)
- ppil2 (peptidylprolyl isomerase like 2)
- ppil4 (peptidylprolyl isomerase like 4)
- ppil6 (peptidylprolyl isomerase like 6)

Identifier: GO:0003755
Synonyms: cis-trans proline isomerase activity
Parent terms: is a cis-trans isomerase activity; is a catalytic activity, acting on a protein
